# regulation of postsynaptic neurotransmitter receptor activity (GO:0098962)

Organism: Mus musculus
Source: miEAA, GO Annotations indirect mature

microRNAs (47):
mmu-miR-34c-5p, mmu-miR-149-5p, mmu-miR-297a-5p, mmu-miR-425-5p, mmu-miR-590-3p, mmu-miR-19b-3p, mmu-miR-3961, mmu-miR-758-3p, mmu-miR-449a-5p, mmu-miR-223-3p, mmu-miR-466i-5p, mmu-miR-543-3p, mmu-miR-466d-5p, mmu-miR-24-3p, mmu-miR-466k, mmu-miR-340-5p, mmu-let-7b-5p, mmu-miR-760-5p, mmu-miR-129-5p, mmu-miR-15a-5p, mmu-miR-199a-3p, mmu-miR-384-3p, mmu-miR-489-3p, mmu-miR-124-3p, mmu-miR-125b-2-3p,
mmu-miR-181a-5p, mmu-miR-30e-5p, mmu-miR-449c-5p, mmu-miR-202-5p, mmu-miR-1896, mmu-miR-709, mmu-miR-362-5p, mmu-miR-9-5p, mmu-miR-449b, mmu-miR-466l-5p, mmu-miR-34b-5p, mmu-miR-7b-5p, mmu-miR-876-5p, mmu-miR-710, mmu-miR-669b-5p, mmu-miR-26a-5p, mmu-miR-3071-5p, mmu-miR-17-5p, mmu-miR-324-3p, mmu-miR-34a-5p, mmu-miR-1897-5p, mmu-miR-692
